# CLNK (cytokine dependent hematopoietic cell linker)

Organism: Homo sapiens
Source: LncTarD

Targets, other relation (1):
- PARP1 (poly(ADP-ribose) polymerase 1): Obesity, interact with protein, immune response(-);inflammatory response(-); PMID 32078363
